normal peptide-serine-N-acetyltransferase activity
Schizosaccharomyces pombe, PomBase single-locus phenotype annotations

A molecular function phenotype in which the observed rate of peptide-serine-N-acetyltransferase activity is normal (i.e. indistinguishable from wild type).

Identifier: FYPO:0002668
Parent terms: is a normal catalytic activity

Genes whose perturbation gives this phenotype (1):
- naa15 (NatA N-acetyltransferase complex regulatory subunit Naa15): naa15-F533A,F536A (amino_acid_mutation, Not assayed or wild type, Enzyme assay data) PMID:23912279
